Organism: Canis lupus familiaris
Source: Gene Ontology annotations
Aspect: molecular function
Evidence codes: IBA biological aspect of ancestor; IEA electronic annotation

Genes annotated directly (2):
- NMRK1: enables, IEA
- UPRT (uracil phosphoribosyltransferase homolog): enables, IBA

GO term: nicotinate riboside kinase activity
Catalysis of the reaction: N-ribosylnicotinate + ATP = ADP + 2 H+ + nicotinate mononucleotide.
Identifier: GO:0061769
Synonyms: nicotinic acid riboside kinase activity; ribosylnicotinate kinase activity; ribosylnicotinic acid kinase activity
Parent terms: is a kinase activity; is a phosphotransferase activity, alcohol group as acceptor
